# PMC11000312__F2

Organism: Homo sapiens
Source: Harmonizome dataset PFOCR Pathway Figure Associations 2024
Set type: pathway
Association: protein-pathway associations extracted from figures in published literature
Measurement: association by literature curation

Mechanisms underlying SALL4 regulation and function in gastric cancer (Pathway Figure Optical Character Recognition, )

Genes (9):
CD44 CTNNB1 EZH2 GC HK2 KDM6A SALL4 STAT3 TGFBI

Study: PMC11000312
Link: https://pfocr.wikipathways.org/figures/PMC11000312__F2.html
